developmental and epileptic encephalopathy 59
Homo sapiens, Alliance of Genome Resources disease annotations

A developmental and epileptic encephalopathy characterized by severe global developmental delay and onset of seizures in the first months of life that has material basis in heterozygous mutation in the GABBR2 gene on chromosome 9q22.

Identifier: DOID:0080291
Synonyms: DEE59; early infantile epileptic encephalopathy 59; EIEE59
Parent terms: is a early infantile epileptic encephalopathy; is a autosomal dominant disease; is a developmental and epileptic encephalopathy
Evidence codes: IAGP association of genotype and phenotype

Associated genes (1):
- GABBR2 (gamma-aminobutyric acid type B receptor subunit 2): implicated, IAGP
